GO term: positive regulation of mast cell degranulation
Species: Bos taurus
Database: Gene Ontology annotations
Description: Any process that activates or increases the frequency, rate or extent of mast cell degranulation.
Identifier: GO:0043306
Synonyms: positive regulation of mast cell granule exocytosis; up regulation of mast cell degranulation; up-regulation of mast cell degranulation; upregulation of mast cell degranulation
Parent terms: is a positive regulation of leukocyte degranulation; is a regulation of mast cell degranulation
Regulates: positively regulates mast cell degranulation
Child terms with annotated genes: positive regulation of histamine secretion by mast cell (2)
Aspect: biological process
Evidence codes: IEA electronic annotation

Genes annotated directly (1):
- SPHK2 (sphingosine kinase 2): involved in, IEA

Further genes annotated to more specific terms (2):
- PLA2G3 (phospholipase A2 group III)
- VAMP8 (vesicle associated membrane protein 8)
